iModulon: ZntR/Zur/CueR iModulon
Species: Escherichia coli K-12 MG1655
Database: iModulonDB, dataset precise815
Regulator: ZntR or Zur or CueR
Category: Metal Homeostasis
Overlap with the known regulon: precision 46%, recall 100%
Method: independent component analysis of an RNA expression compendium
Expression variance explained: 0.73%

Member genes:
- cueO (b0123): cuprous oxidase/multicopper oxidase with role in copper homeostasis [Secondary metabolites biosynthesis, transport, and catabolism]
- ykgO (b4506): putative ribosomal protein [Translation, ribosomal structure and biogenesis]
- ykgM (b0296): putative ribosomal protein [Translation, ribosomal structure and biogenesis]
- copA (b0484): Cu(+) exporting P-type ATPase [Inorganic ion transport and metabolism]
- pliG (b1178): inhibitor of g-type lysozyme [Function unknown]
- mepM (b1856): peptidoglycan DD-endopeptidase MepM [Cell wall/membrane/envelope biogenesis]
- znuA (b1857): Zn(2(+)) ABC transporter periplasmic binding protein [Inorganic ion transport and metabolism]
- znuC (b1858): Zn(2(+)) ABC transporter ATP binding subunit [Inorganic ion transport and metabolism]
- znuB (b1859): Zn(2(+)) ABC transporter membrane subunit [Inorganic ion transport and metabolism]
- zinT (b1973): metal-binding protein ZinT [Function unknown]
- yodB (b1974): putative cytochrome [Energy production and conversion]
- rcnA (b2106): Ni(2(+))/Co(2(+)) exporter [Intracellular trafficking, secretion, and vesicular transport]
- zntA (b3469): Zn(2(+))/Cd(2(+))/Pb(2(+)) exporting P-type ATPase [Inorganic ion transport and metabolism]
